Organism: Mus musculus
Source: TransmiR v3, ChIP-seq

Level 1: binding at a predicted promoter (186):
mmu-mir-6921, mmu-mir-33, mmu-mir-762, mmu-mir-7076, mmu-mir-1956, mmu-mir-6896, mmu-mir-29b-2, mmu-mir-1893, mmu-mir-3078, mmu-mir-6906, mmu-mir-6974, mmu-mir-6236, mmu-mir-6406, mmu-mir-877, mmu-mir-196a-1, mmu-mir-30c-1, mmu-mir-5126, mmu-mir-7084, mmu-mir-5100, mmu-mir-12203, mmu-mir-7653, mmu-mir-8108, mmu-mir-1928, mmu-mir-547, mmu-mir-124-2,
mmu-mir-6963, mmu-mir-12181, mmu-mir-7689, mmu-mir-7087, mmu-mir-5135, mmu-mir-6715, mmu-mir-130a, mmu-mir-204, mmu-mir-8120, mmu-mir-7037, mmu-mir-1942, mmu-mir-219b, mmu-mir-345, mmu-mir-12201, mmu-mir-7673, mmu-mir-6346, mmu-mir-7012, mmu-mir-449c, mmu-mir-135a-1, mmu-let-7c-2, mmu-mir-342, mmu-mir-1941, mmu-mir-3473e, mmu-mir-7214, mmu-mir-7116,
mmu-mir-28b, mmu-mir-3060, mmu-mir-338, mmu-mir-350, mmu-mir-674, mmu-mir-181d, mmu-mir-1191b, mmu-mir-1962, mmu-mir-7005, mmu-mir-7233, mmu-mir-3086, mmu-mir-140, mmu-mir-3100, mmu-mir-7118, mmu-mir-6358, mmu-mir-328, mmu-mir-376a, mmu-mir-181c, mmu-mir-9768, mmu-mir-128-1, mmu-mir-12194, mmu-mir-7083, mmu-mir-5124a, mmu-mir-330, mmu-mir-8095,
mmu-mir-1930, mmu-mir-7080, mmu-mir-1945, mmu-mir-5104b, mmu-mir-7081, mmu-mir-676, mmu-mir-3063, mmu-mir-706, mmu-mir-6386, mmu-mir-698, mmu-mir-1901, mmu-mir-1931, mmu-mir-8119, mmu-mir-7655, mmu-mir-143, mmu-mir-6922, mmu-mir-124-3, mmu-mir-135b, mmu-mir-6975, mmu-mir-6954, mmu-mir-376c, mmu-let-7b, mmu-mir-3065, mmu-mir-6936, mmu-mir-7119,
mmu-mir-124b, mmu-mir-7052, mmu-mir-7220, mmu-mir-7685, mmu-mir-7681, mmu-mir-7240, mmu-mir-5133, mmu-mir-6977, mmu-mir-7656, mmu-mir-7664, mmu-mir-6540, mmu-mir-7088, mmu-mir-9-2, mmu-mir-28a, mmu-mir-1953, mmu-mir-1894, mmu-mir-10a, mmu-mir-146b, mmu-mir-12197, mmu-mir-6366, mmu-mir-7688, mmu-mir-6985, mmu-mir-12185, mmu-mir-5122, mmu-mir-125b-2,
mmu-mir-6909, mmu-mir-3099, mmu-mir-124-1, mmu-mir-7055, mmu-mir-30e, mmu-mir-29c, mmu-mir-449b, mmu-mir-7062, mmu-mir-101c, mmu-mir-7057, mmu-mir-376b, mmu-mir-6420, mmu-mir-6370, mmu-mir-5620, mmu-mir-713, mmu-mir-6982, mmu-mir-7659, mmu-mir-763, mmu-mir-7658, mmu-mir-3057, mmu-mir-7225, mmu-mir-3091, mmu-mir-6999, mmu-mir-6394, mmu-mir-5118,
mmu-mir-654, mmu-mir-6362, mmu-mir-7079, mmu-let-7a-2, mmu-mir-1946b, mmu-mir-346, mmu-mir-300, mmu-mir-201, mmu-mir-126b, mmu-mir-145a, mmu-mir-100, mmu-mir-449a, mmu-mir-6923, mmu-mir-7040, mmu-mir-7229, mmu-mir-3062, mmu-mir-7687, mmu-mir-12196, mmu-mir-8094, mmu-mir-3069, mmu-mir-216b, mmu-mir-7001, mmu-mir-125b-1, mmu-mir-3089, mmu-mir-7093,
mmu-mir-12180, mmu-mir-8100, mmu-mir-692-2, mmu-mir-6996, mmu-mir-688, mmu-mir-667, mmu-mir-708, mmu-mir-1905, mmu-mir-6911, mmu-mir-1231, mmu-mir-5112

Level 2: binding at a promoter supported by high-throughput data (121):
- mmu-let-7g
- mmu-mir-103-1
- mmu-mir-103-2
- mmu-mir-1190
- mmu-mir-1192
- mmu-mir-1249
- mmu-mir-1291
- mmu-mir-1306
- mmu-mir-137
- mmu-mir-148b
- mmu-mir-151
- mmu-mir-15a
- mmu-mir-16-1
- mmu-mir-1843a
- mmu-mir-185
- mmu-mir-186
- mmu-mir-1933
- mmu-mir-1936
- mmu-mir-1938
- mmu-mir-1947
- mmu-mir-1951
- mmu-mir-1958
- mmu-mir-1966
- mmu-mir-1967
- mmu-mir-199a-1
- mmu-mir-199a-2
- mmu-mir-199b
- mmu-mir-210
- mmu-mir-214
- mmu-mir-2861
- mmu-mir-3067
- mmu-mir-3073a
- mmu-mir-3081
- mmu-mir-3084-1
- mmu-mir-3084-2
- mmu-mir-3101
- mmu-mir-3104
- mmu-mir-3106
- mmu-mir-3154
- mmu-mir-3569
- mmu-mir-3618
- mmu-mir-3960
- mmu-mir-491
- mmu-mir-5046
- mmu-mir-5106
- mmu-mir-5114
- mmu-mir-5131
- mmu-mir-5619
- mmu-mir-5623
- mmu-mir-5624
- mmu-mir-598
- mmu-mir-6335
- mmu-mir-6345
- mmu-mir-6371
- mmu-mir-6374
- mmu-mir-6402
- mmu-mir-6403
- mmu-mir-6407
- mmu-mir-678
- mmu-mir-6900
- mmu-mir-6902
- mmu-mir-6905
- mmu-mir-6907
- mmu-mir-6908
- mmu-mir-691
- mmu-mir-6910
- mmu-mir-6913
- mmu-mir-6916
- mmu-mir-692-1
- mmu-mir-6920
- mmu-mir-6933
- mmu-mir-6937
- mmu-mir-6951
- mmu-mir-6957
- mmu-mir-6958
- mmu-mir-6959
- mmu-mir-6968
- mmu-mir-697
- mmu-mir-6984
- mmu-mir-6990
- mmu-mir-6994
- mmu-mir-6998
- mmu-mir-700
- mmu-mir-7000
- mmu-mir-7003
- mmu-mir-7009
- mmu-mir-7015
- mmu-mir-7016
- mmu-mir-7019
- mmu-mir-7020
- mmu-mir-7021
- mmu-mir-7022
- mmu-mir-7024
- mmu-mir-7026
- mmu-mir-7036b
- mmu-mir-7041
- mmu-mir-7042
- mmu-mir-7047
- mmu-mir-7056
- mmu-mir-7061
- mmu-mir-7066
- mmu-mir-7068
- mmu-mir-7075
- mmu-mir-709
- mmu-mir-7090
- mmu-mir-7115
- mmu-mir-721
- mmu-mir-7224
- mmu-mir-7243
- mmu-mir-7648
- mmu-mir-7652
- mmu-mir-7654
- mmu-mir-7657
- mmu-mir-7663
- mmu-mir-7667
- mmu-mir-8092
- mmu-mir-8093
- mmu-mir-8097
- mmu-mir-8112
- mmu-mir-8114
- mmu-mir-879

Transcription factor: Neurod2 (neurogenic differentiation 2)
